Organism: Drosophila melanogaster
Source: Alliance of Genome Resources disease annotations
Evidence codes: IEA electronic annotation

Associated genes (1):
- Mfe2 (peroxisomal Multifunctional enzyme type 2): implicated via orthology, IEA based on HSD17B4 (Hsa), Hsd17b4 (Mmu); IEA based on HSD17B4 (Hsa)

Disease: D-bifunctional protein deficiency
A peroxisomal disease characterized by, in severe cases, infantile-onset of hypotonia, seizures, and abnormal facial features with most dying before age 2 years that has material basis in homozygous or compound heterozygous mutation in the HSD17B4 gene on chromosome 5q2.
Identifier: DOID:0090031
Synonyms: 17-BETA-HYDROXYSTEROID DEHYDROGENASE IV DEFICIENCY; DBP deficiency; PBFE DEFICIENCY; peroxisomal bifunctional enzyme deficiency
Parent terms: is a 17-beta hydroxysteroid dehydrogenase 3 deficiency; is a peroxisomal disease
